Cell type: Lymphocyte, Uterus, Ovarian Teratocarcinoma
Species: Homo sapiens
Database: CellMarker 2.0
Cell Ontology: CL:0000542
Papers: Infiltrating T lymphocytes and programmed cell death protein-1/programmed death-ligand 1 expression in endometriosis-associated ovarian cancer. Fertility and sterility 2021 (PMID 34656305)
Tissue: Uterus
Condition: Ovarian Teratocarcinoma

Marker genes (2):
- CD274 (CD274 molecule): reported as PD-L1; experiment (PMID 34656305)
- PDCD1 (programmed cell death 1): reported as PD-1; experiment (PMID 34656305)
